photoreceptor cell morphogenesis (GO:0008594)
Drosophila melanogaster, FlyEnrichr library GO Biological Process GeneRIF Predicted zscore

Set type: genes predicted for the term from their co-expression with genes already linked to it

Genes (106):
- fw (furrowed)
- dally (division abnormally delayed)
- Inx2 (Innexin 2)
- Ser (Serrate)
- fng (fringe)
- en (engrailed)
- Toll-7 (Toll-7)
- psq (pipsqueak)
- eya (eyes absent)
- uif (uninflatable)
- PlexA (Plexin A)
- dlp (dally-like)
- wg (wingless)
- Gli (Gliotactin)
- pk (prickle)
- Psi (P-element somatic inhibitor)
- B-H1 (BarH1)
- Ptp10D (Protein tyrosine phosphatase 10D)
- grh (grainy head)
- N (Notch)
- magu (magu)
- sinu (sinuous)
- ds (dachsous)
- PKD (Protein Kinase D)
- so (sine oculis)
- ogre (optic ganglion reduced)
- ths (thisbe)
- bowl (brother of odd with entrails limited)
- wnd (wallenda)
- dac (dachshund)
- Fas3 (Fasciclin 3)
- Cad99C (Cadherin 99C)
- rst (roughest)
- ft (fat)
- Dll (Distal-less)
- sano (serrano)
- Lrrk (Leucine-rich repeat kinase)
- exd (extradenticle)
- vari (varicose)
- fz2 (frizzled 2)
- TBPH (TAR DNA-binding protein-43 homolog)
- emc (extra macrochaetae)
- gogo (golden goal)
- Delta (delta)
- ihog (interference hedgehog)
- Pcf11 (Pcf11 cleavage and polyadenylation factor subunit)
- CtBP (C-terminal Binding Protein)
- sli (slit)
- Dad (Daughters against dpp)
- shg (shotgun)
- 18w (18 wheeler)
- Dfd (Deformed)
- Eph (Eph receptor tyrosine kinase)
- Sema2b (Semaphorin 2b)
- Khc-73 (Kinesin heavy chain 73)
- wit (wishful thinking)
- stan (starry night)
- crb (crumbs)
- sas (stranded at second)
- esn (espinas)
- beta-Spec (beta Spectrin)
- mirr (mirror)
- B-H2 (BarH2)
- salm (spalt major)
- Dlish (Dachs ligand with SH3s)
- Cirl (Calcium-independent receptor for alpha-latrotoxin)
- Wnt5 (Wnt oncogene analog 5)
- br (broad)
- ewg (erect wing)
- Nrx-IV (Neurexin IV)
- chn (charlatan)
- Tollo (tollo)
- PlexB (Plexin B)
- hbs (hibris)
- nkd (naked cuticle)
- sdk (sidekick)
- jing (jing)
- trn (tartan)
- klar (klarsicht)
- drl (derailed)
- hth (homothorax)
- rols (rolling pebbles)
- noc (no ocelli)
- fj (four-jointed)
- kug (kugelei)
- dpp (decapentaplegic)
- Nrg (Neuroglian)
- gl (glass)
- gukh (GUK-holder)
- numb (numb)
- hh (hedgehog)
- Cad96Ca (Cadherin 96Ca)
- heph (hephaestus)
- rn (rotund)
- shf (shifted)
- ci (cubitus interruptus)
- Egfr (Epidermal growth factor receptor)
- ec (echinus)
- eyg (eyegone)
- Inx3 (Innexin 3)
- pyd (polychaetoid)
- Tnks (tankyrase)
- ed (echinoid)
- kkv (krotzkopf verkehrt)
- Sxl (Sex lethal)
- tkv (thickveins)
